# integrin alpha7-beta1 complex

Organism: Mus musculus
Source: Gene Ontology annotations
Aspect: cellular component
Evidence codes: IDA direct assay; IPI physical interaction

An integrin complex that comprises one alpha7 subunit and one beta1 subunit.

Genes annotated directly (2):
- Itga7 (integrin alpha 7): part of, IPI with Itgb1 PMID:1839357; IDA (part of skeletal muscle tissue) PMID:18611855
- Itgb1 (integrin beta 1 (fibronectin receptor beta)): part of, IPI with PR:Q61738 PMID:1839357; IDA (part of skeletal muscle tissue) PMID:18611855

Identifier: GO:0034677
Synonyms: alpha7-beta1 integrin complex
Parent terms: is a integrin complex
